GO term: fructose 6-phosphate aldolase activity
Species: Mus musculus
Database: Gene Ontology annotations
Description: Catalysis of the reaction: D-fructose-6-phosphate = dihydroxyacetone + D-glyceraldehyde-3-phosphate.
Identifier: GO:0097023
Parent terms: is a aldehyde-lyase activity
Aspect: molecular function
Evidence codes: IEA electronic annotation; ISO sequence orthology; ISS sequence or structural similarity

Genes annotated directly (1):
- Dcph1 (damage control phosphatase 1): enables, ISS; IEA; ISO
